Organism: Homo sapiens
Source: Rat Genome Database disease ontology annotations
Evidence codes: IAGP association of genotype and phenotype

Genes annotated directly (1):
- WDR37 (WD repeat domain 37): IAGP from ClinVar; IAGP from OMIM; IAGP from ClinVar PMID:25741868

Disease: neurooculocardiogenitourinary syndrome
A syndrome characterized by impaired growth and anomalies of the ocular, craniofacial, neurologic, cardiovascular, genitourinary, skeletal, and gastrointestinal systems that has material basis in heterozygous mutation in the WDR37 gene on chromosome 10p15.3.
Identifier: DOID:0111675
Synonyms: NOCGUS
Parent terms: is a autosomal dominant disease; is a syndrome
